threonine-tRNA ligase activity
Candida tropicalis MYA-3404, Gene Ontology annotations

Catalysis of the reaction: ATP + L-threonine + tRNA(Thr) = AMP + diphosphate + L-threonyl-tRNA(Thr).

Identifier: GO:0004829
Synonyms: threonyl-tRNA synthetase activity
Parent terms: is a aminoacyl-tRNA ligase activity
Aspect: molecular function
Evidence codes: IEA electronic annotation

Genes annotated directly (2):
- MST1 (threonine--tRNA ligase): enables, IEA
- THS1 (threonine--tRNA ligase): enables, IEA
